Organism: Caenorhabditis elegans
Source: WormEnrichr library Phenotypes WormBase 2018
Set type: genes associated with a phenotype

Genes (10):
- abl-1 (F-actin binding domain-containing protein;Tyrosine-protein kinase;Tyrosine-protein kinase abl-1)
- car-1 (Protein LSM14 homolog car-1)
- ced-9 (Apoptosis regulator ced-9)
- cey-3 (CSD domain-containing protein)
- cgh-1 (ATP-dependent RNA helicase cgh-1)
- gla-3 (C3H1-type domain-containing protein)
- mev-1 (Succinate dehydrogenase cytochrome b560 subunit, mitochondrial)
- mrg-1 (Mortality factor related protein 1)
- prmt-5 (Protein arginine N-methyltransferase 5)
- sphk-1 (Sphingosine kinase 1)

Gene list: gamma ray induced apoptosis increased WBPhenotype:0001391
